Disease: ovarian dysfunction
Species: Mus musculus
Database: Alliance of Genome Resources disease annotations
Description: An ovarian disease that is characterized by irregular or absent ovulation.
Identifier: DOID:1414
Parent terms: is a ovarian disease
Child terms with annotated genes: premature menopause (3); polycystic ovary syndrome (53)
Evidence codes: IEA electronic annotation

Associated genes (1):
- Cox15 (cytochrome c oxidase assembly protein 15): implicated via orthology, IEA based on COX15 (Sce)

Further genes annotated to more specific terms (56):
Abca1, Adipoq, Adra1a, Adra1b, Adra1d, Adrb2, Adrb3, Akr1c18, Akt2, Amh, Anxa1, Ar, Atp5f1b, Bcl2, Capn10, Ccnd1, Ccnd2, Ccnd3, Cd36, Comt, Cyp17a1, Cyp19a1, Cyp1a1, Fst, Gip,
Gpx3, Hmgcr, Hsd17b7, Hsd3b1, Hsd3b2, Hsd3b3, Hsd3b4, Hsd3b5, Hsd3b6, Hsd3b8, Hsd3b9, Igf1, Mmp2, Ncoa2, Ncoa4, Ncor1, Ngf, Ngfr, Nr3c1, Nr3c2, Pde4d, Pecam1, Pgr, Polg, Rarres2,
Serpine1, Star, Th, Tnfsf10, Vdr, Vegfa
